# intraciliary anterograde transport

Organism: Sus scrofa
Source: Gene Ontology annotations
Aspect: biological process
Evidence codes: IBA biological aspect of ancestor; IEA electronic annotation

The directed movement of large protein complexes along microtubules from the cell body toward the tip of a cilium (also called flagellum), mediated by motor proteins.

Genes annotated directly (1):
- IFT56 (intraflagellar transport 56): involved in, IBA

Genes annotated directly: involved in, IEA (5):
- IFT122 (intraflagellar transport 122)
- TULP3 (TUB like protein 3)
- WDR35 (WD repeat domain 35)
- WDR19 (WD repeat domain 19)
- IFT52 (intraflagellar transport 52)

Identifier: GO:0035720
Synonyms: intraflagellar anterograde transport
Parent terms: is a intraciliary transport
